Organism: Saccharomyces cerevisiae S288C
Source: Saccharomyces Genome Database phenotype annotations

Genes whose perturbation gives this phenotype (2):
- CPR1 (peptidylprolyl isomerase CPR1): null, classical genetics PMID:7515500
- CNA1 (calcineurin catalytic subunit A): unspecified, classical genetics, identified in a CsA-FK506-sensitive strain PMID:7540976; null, classical genetics, identified in a CsA-FK506-sensitive strain PMID:7515500

Phenotype: resistance to chemicals: increased (cyclosporin A)
Parent terms: is a resistance to chemicals: increased
